Organism: Macaca mulatta
Source: Gene Ontology annotations
Aspect: cellular component
Evidence codes: IBA biological aspect of ancestor; IEA electronic annotation

Genes annotated directly (2):
- ATF4: part of, IBA; IEA
- ATF1: part of, IEA

GO term: ATF1-ATF4 transcription factor complex
Transcription factor complex consisting of ATF1 and ATF4 subunits that is capable of binding to cAMP response element (CRE) (consensus: 5'-GTGACGT[AC][AG]-3') of the GRP78 (HSPA5) promoter. Involved in the ER stress response pathway.
Identifier: GO:1990590
Parent terms: is a RNA polymerase II transcription regulator complex
